Phenotype: proboscis
Species: Drosophila melanogaster
Database: FlyBase phenotype annotations (phenotypic class, or the anatomical structure affected)
Description: The trunk-like extension of adult head, forming a protrusible sucking proboscis for the ingestion of liquid food (pg 425 Miller et al., 1950; pg 383, Ferris et al., 1950).
Identifier: FBbt:00004535
Parent terms: is a organism subdivision; is a ventral ectoderm derivative; part of mouthpart
Child terms with annotated genes: adult pharynx (3); apodeme of rostrum-haustellum joint (1); rostrum (37); haustellum (9); distiproboscis (43)

Genes whose perturbation gives this phenotype (16):
- ash2 (absent, small, or homeotic discs 2): ash2<13> PMID:8889525; ash2<10> PMID:8889525; ash2<2> PMID:8889525; 6 more
- en (engrailed): en<57> (posterior, somatic clone) PMID:6152896; en<59> (posterior, somatic clone) PMID:6152896
- exd (extradenticle): exd<1> PMID:8582279; exd<1> (somatic clone) PMID:8582279
- fd (furled): fd<1>
- l(1)adl16 (lethal (1) adl16): l(1)adl16<3> (heat sensitive) PMID:17246331; l(1)adl16<1> (heat sensitive) PMID:17246331
- Miox (Myo-inositol oxygenase): Miox<f01770> (absent) PMID:36835596
- pb (proboscipedia): pb<αTub84B.PP> PMID:9362475; pb<27> (somatic clone) PMID:9362475; pb<27> (ectopic) PMID:9725838; 7 more
- rn (rotund): rn<X49> PMID:2496007; rn<8> PMID:2496007; rn<10> PMID:2496007; 5 more
- sc (scute): sc<7> PMID:28305827
- Scr (Sex combs reduced): Scr<13A> (cell autonomous, somatic clone) PMID:6961417; Scr<2> PMID:9362475; Scr<1> (somatic clone) PMID:19293143; 1 more
- TfAP-2 (Transcription factor AP-2): TfAP-2<4> PMID:11262226; TfAP-2<11> PMID:11262226; TfAP-2<3> PMID:11262226; 13 more
- Trl (Trithorax-like): Trl<R85> (somatic clone) PMID:15063171
- tta (tetanic): tta<1> PMID:12106145
- tu(3)pb (tu(3)pb): tu(3)pb<1>
- Uba1 (Ubiquitin activating enzyme 1): Uba1<B1> PMID:19366732
- wg (wingless): wg<S84> PMID:9187086

Further genes annotated to more specific terms (82):
- acj6 (abnormal chemosensory jump 6)
- alka (alkaliphile)
- Antp (Antennapedia)
- aos (argos)
- ato (atonal)
- br (broad)
- Btk (Bruton tyrosine kinase)
- Chi (Chip)
- chico (chico)
- cnc (cap-n-collar)
- croc (crocodile)
- Debcl (Death executioner Bcl-2)
- Dfd (Deformed)
- Dipr (Distal into proximal)
- Dll (Distal-less)
- dpp (decapentaplegic)
- exu (exuperantia)
- ey (eyeless)
- fs(1)M3 (female sterile (1) M3)
- fs(1)N (female sterile (1) Nasrat)
- Galphao (G protein alpha subunit o)
- Gr22e (Gustatory receptor 22e)
- Gr22f (Gustatory receptor 22f)
- Gr32a (Gustatory receptor 32a)
- Gr33a (Gustatory receptor 33a)
- Gr39b (Gustatory receptor 39b)
- Gr59c (Gustatory receptor 59c)
- Gr5a (Gustatory receptor 5a)
- Gr64a (Gustatory receptor 64a)
- Gr8a (Gustatory receptor 8a)
- Gr98a (Gustatory receptor 98a)
- Gr9a (Gustatory receptor 9a)
- gustA (gustatory-defective A)
- gustB (gustatory-defective B)
- hbn (homeobrain)
- hh (hedgehog)
- hkb (huckebein)
- hth (homothorax)
- Ir25a (Ionotropic receptor 25a)
- Ir51b (Ionotropic receptor 51b)
- Ir56b (Ionotropic receptor 56b)
- Ir67a (Ionotropic receptor 67a)
- Ir76b (Ionotropic receptor 76b)
- Ir7a (Ionotropic receptor 7a)
- Ir7c (Ionotropic receptor 7c)
- Ir7g (Ionotropic receptor 7g)
- Ir94f (Ionotropic receptor 94f)
- Kap3 (Kinesin associated protein 3)
- l(1)2Ae (lethal (1) 2Ae)
- lab (labial)
- lz (lozenge)
- mir-279 (mir-279 stem loop)
- mxc (multi sex combs)
- N (Notch)
- norpA (no receptor potential A)
- obk (obake)
- Obp49a (Odorant-binding protein 49a)
- omm (ommatoreductum)
- opa (odd paired)
- Osi23 (Osiris 23)
- OtopLa (Otopetrin-like a)
- Poxn (Pox neuro)
- ppk28 (pickpocket 28)
- qed (qed)
- rde (reduced eye)
- rdgB (retinal degeneration B)
- skd (skuld)
- slp1 (sloppy paired 1)
- slpr (slipper)
- smo (smoothened)
- ss (spineless)
- tfd
- tgo (tango)
- tor (torso)
- trk (trunk)
- TrpA1 (Transient receptor potential cation channel A1)
- trpl (transient receptor potential-like)
- trx (trithorax)
- tsh (teashirt)
- tsl (torso-like)
- vvl (ventral veins lacking)
- Wnt6 (Wnt oncogene analog 6)
